# niclosamide

Organism: Homo sapiens
Source: DrugCentral

Targets (15):
- TEK (TEK receptor tyrosine kinase): pIC50 4.17; kinase
- GSK3B (glycogen synthase kinase 3 beta): pIC50 4.11; kinase
- STAT3 (signal transducer and activator of transcription 3): pIC50 6.6; transcription factor
- CYP2C9 (cytochrome P450 family 2 subfamily C member 9): pEC50 7.046; enzyme
- LYN (LYN proto-oncogene, Src family tyrosine kinase): pIC50 4.62; kinase
- KIT (KIT proto-oncogene, receptor tyrosine kinase): pIC50 4.56; kinase
- AKT1 (AKT serine/threonine kinase 1): pIC50 4.23; kinase
- KCNT1 (potassium sodium-activated channel subfamily T member 1): activator; pEC50 5.54; ion channel
- KDR (kinase insert domain receptor): pIC50 4.64; kinase
- JAK2 (Janus kinase 2): pIC50 5; kinase
- AURKA (aurora kinase A): pIC50 4.27; kinase
- FGFR1 (fibroblast growth factor receptor 1): pIC50 4.88; kinase
- EGFR (epidermal growth factor receptor): pIC50 4.98; kinase
- SRC (SRC proto-oncogene, non-receptor tyrosine kinase): pIC50 5; kinase
- PDPK1 (3-phosphoinositide dependent protein kinase 1): pIC50 4.08; kinase
